# larval antennal lobe tyraminergic neuron

Organism: Drosophila melanogaster
Source: Alliance of Genome Resources curated wild-type expression

Larval tyraminergic neuron with its cell body dorsomedial to the antennal lobe (Selcho et al., 2014). It innervates the subesophageal ganglion and both antennal lobes (Selcho et al., 2014). There are about two of these cells per hemisphere (Selcho et al., 2014).

Genes expressed here (1):
- Octbeta1R (Octopamine beta1 receptor): (adult stage, in situ reporter) PMID:32060912

Identifier: FBbt:00049120
Synonyms: lAL-1 neuron; lAL1 cell; tyraminergic lAL neuron; tyraminergic lAL1 neuron
Parent terms: is a larval descending neuron to SEZ; is a larval tyraminergic neuron
